Set: sertoli cell development
Species: Homo sapiens
Database: Harmonizome dataset GO Biological Process Annotations 2015
Description: The process whose specific outcome is the progression of a Sertoli cell over time, from its formation to the mature structure. Cell development does not include the steps involved in committing a cell to a Sertoli cell fate. (Gene Ontology, GO_0060009)
Link: http://amigo.geneontology.org/amigo/term/GO:0060009
Set type: biological process

Genes (15):
AKAP9, ARID4A, ARID4B, ATRX, DMRT1, FNDC3A, HSD17B4, ICAM1, NTRK1, NUP210L, RAB13, SDC1, SOX3, SOX8, SOX9
